Organism: Mus musculus
Source: MSigDB 2026.2.Mm, GO biological process

Members (7):
- Arf1 (ARF GTPase 1)
- Cln3 (CLN3 lysosomal/endosomal transmembrane protein, battenin)
- Gltp (glycolipid transfer protein)
- Plekha8 (pleckstrin homology domain containing A8)
- Pltp (phospholipid transfer protein)
- Psap (prosaposin)
- Rft1 (RFT1 homolog)

Gene set: GOBP_GLYCOLIPID_TRANSPORT
glycolipid transport
Exact source: GO:0046836
